ketoconazole
Homo sapiens, DSigDB

Evidence: ChEMBL activity

Targets (10):
- BAZ2B (bromodomain adjacent to zinc finger domain 2B): Potency 17782.8 nM; Potency 35481.3 nM
- CBX1 (chromobox 1): Potency 39810.7 nM
- CYP1A2 (cytochrome P450 family 1 subfamily A member 2)
- CYP2C19 (cytochrome P450 family 2 subfamily C member 19): AC50 12589.2 nM; Potency 12589.3 nM
- CYP2C9 (cytochrome P450 family 2 subfamily C member 9): AC50 12589.2 nM; Potency 25118.9 nM; Potency 12589.3 nM
- CYP2D6 (cytochrome P450 family 2 subfamily D member 6 (gene/pseudogene))
- CYP3A4 (cytochrome P450 family 3 subfamily A member 4): AC50 125.89 nM; Potency 125.9 nM
- EHMT2 (euchromatic histone lysine methyltransferase 2): Potency 10000.0 nM; Potency 25118.9 nM; Potency 39810.7 nM
- KDM4A (lysine demethylase 4A): Potency 35481.3 nM
- MPHOSPH8 (M-phase phosphoprotein 8): Potency 39810.7 nM
